nocturnal asthma
Rattus norvegicus, Alliance of Genome Resources disease annotations

A chronic asthma that is characterized by significant decline in pulmonary function and increase of airway inflammation at night. During sleep, recumbent posture causes a reduction in the lung volumes, respiratory muscle tone, and lung compliance. The overnight physiological abnormalities include: increased airway inflammation and decreased steroid responsiveness, increased pulmonary capillary blood volume, functional differences in blood/air volume ratios and mechanical coupling of the parenchyma to the airways.

Identifier: DOID:0080826
Parent terms: is a chronic asthma
Evidence codes: IEA electronic annotation

Associated genes (2):
- Npsr1 (neuropeptide S receptor 1): implicated via orthology, IEA based on NPSR1 (Hsa)
- Rora (RAR-related orphan receptor A): implicated via orthology, IEA based on RORA (Hsa)
